Organism: Homo sapiens
Source: Biocyc, Enrichment Map gene sets

Genes (2):
- ALDH3A2 (aldehyde dehydrogenase 3 family member A2)
- PECR (peroxisomal trans-2-enoyl-CoA reductase)

Pathway: phytol degradation
Identifier: PWY66-389
